Organism: Homo sapiens
Source: Enrichr library Rummagene transcription factors
Set type: gene sets mined from supplementary tables of open-access papers
Resource: https://rummagene.com/

Genes (441):
ABHD3 ABHD8 ACTN1 ADAMTS1 AHCYL1 AK2 ALDOC ANKRD28 ANO6 ANXA1 ANXA11 ANXA7 APLNR APRT AR ARAF ARF6 ARHGAP11A ARMH4 ARPC1B ARPC2 ARPC3 ATF1 ATL1 ATL2
ATP1A2 ATP1A3 ATP1B1 ATP2B2 ATP6V0E1 AXL BAX BCAN BIN3 BNIP2 BTBD3 BZW1 C1QB C1QC CADPS CALCA CALU CAMK2G CAMKK1 CAMTA1 CAPG CAPN2 CARD19 CAVIN3 CCDC127
CCN2 CCND1 CCNG1 CD44 CD83 CD99L2 CDC42SE1 CDH10 CEND1 CENPK CHD6 CHGB CHPT1 CHST2 CIB2 CLASP2 CLDN10 CLEC7A CLIC1 CLN5 CLSTN1 CMTM6 CNIH4 COL4A1 COL4A2
CP CPLX1 CPOX CRELD2 CREM CRYZL1 CSTB CTSB CTSL CTSV CTTN CTTNBP2NL CX3CL1 CYBA DAB2 DACT3 DBP DCUN1D4 DDAH1 DDX21 DGKB DGKG DIPK1B DIPK2A DIXDC1
DNAJB11 DNAJC27 DNAJC6 DNM1 DUSP1 DUSP6 EDEM1 EEF1D EGR1 EHD4 EIF1AX EIF1AY EIF4A1 ELAVL1 ELK3 ELMOD1 ELOA ELOVL4 ELOVL6 EMP1 ENPP2 ENTPD3 ERMN ETF1 EZH2
EZR F13A1 F3 FAIM2 FEZ1 FGF12 FGF13 FGF9 FGL2 FKBP5 FN1 FNDC3B FOS FRMD5 FXYD5 FXYD7 FYRD1 GABRA2 GADD45A GAL GCH1 GCNT2 GDA GDAP1 GLIPR1
GLRB GMFG GNAI1 GNAI3 GPD1 GPM6A GPR68 GPRASP1 GPRC5B GPX1 GRIA3 GRM3 GSPT1 GUCY1B1 HAPLN4 HHATL HIF1A HMGB2 HNRNPAB HNRNPF HOXB5 HSPA1A HSPB1 HSPB8 HTR2C
HYCC2 ID4 IER3 IER5 IFI30 IFITM2 IFITM3 IL13RA1 IL17RA IL1RAP IL33 INA IQGAP1 IQSEC3 ITGB1 ITGB2 JPT1 KCNAB1 KCND2 KCTD4 KIDINS220 KITLG KLF6 KLHL4 KPNA2
KPNB1 LAMC1 LCP1 LDB2 LDHA LGALS3 LGI3 LGMN LHFPL2 LIG1 LITAF LMBRD1 LMNA LMNB1 LPAR6 LRATD1 LRP11 LRRC4C LRRFIP1 LSAMP LYN MAGEE1 MAP2K3 MAPRE1 MAPT
MBD2 MCL1 MCM4 MDFIC MEMO1 MFSD6 MGP MRC1 MSANTD3-TMEFF1 MSN MT1X MT2A MYH9 MYT1L NALCN NAP1L1 NAP1L2 NAP1L3 NAP1L5 NAV2 NCDN NDRG4 NECTIN3 NEK6 NES
NFKBIA NHP2 NIBAN2 NINJ1 NIPA2 NKIRAS1 NLN NME1-NME2 NME2 NME2P1 NMT1 NPTX1 NRCAM NRXN1 NSF NT5E NTM NTRK2 NUP93 NXPH1 ODC1 OPCML OSTF1 OTUD1 OTULINL
P4HB PABPC1 PABPC3 PACSIN1 PADI2 PANK1 PCDH20 PCDH7 PCDH8 PCDH9 PCLAF PCNA PDPN PEG3 PF4 PF4V1 PFN1 PGRMC2 PITPNM1 PLCB1 PLCB4 PLEKHH1 PLPP5 PLS1 PMEPA1
PNKD PPP1R14B PPP2R1B PPP2R2B PPP3CB PPTC7 PRKACB PRKAG2 PRKCE PRRT1 PRSS23 PSIP1 PSME2 PTBP1 PTGDS PTPN12 PTPRC PXN PYCARD RAB3A RAB40A RAB40AL RAB40B RAB6B RAB8B
RAC2 RACK1 RAD23B RAI14 RAP2B RAPGEF5 RBM3 RBMS1 RDH10 RGS7BP RHOA RHOC RIOK3 RIT2 RND2 RPL10A RPL18 RPLP0 RPLP0P6 RPSA RPSA2 RRAS2 RUNDC3B RUNX1T1 S100A10
S100A11 S100A6 SAR1A SAT1 SATB1 SCAMP2 SEC11A SEC61A1 SEC61B SEMA5A SERP1 SERPINI1 SF3B1 SGK1 SGPL1 SHMT2 SHROOM2 SLC12A5 SLC24A2 SLC24A3 SLC25A24 SLC30A7 SLC39A1 SLC3A2 SLC6A1
SLC6A15 SLC7A11 SLCO3A1 SLITRK1 SMARCA2 SNX7 SOAT1 SPARCL1 SPOCK2 SPOCK3 SRGN SRXN1 SSR1 SSR4 ST8SIA3 STAU2 STMN1 STT3B STXBP1 SURF4 SV2B SYT1 TCEAL1 TGFBI TGM2
THBD THBS2 THRSP THSD7A THY1 TLCD1 TM4SF1 TMEFF1 TMEM150C TMEM163 TMEM35A TMEM43 TMOD3 TNFRSF12A TNFRSF1A TRIM2 TRIP13 TSPAN7 TSPO TSPYL4 TTC3 TTLL7 TWF1 TXN TXNDC17
TXNRD1 TYROBP UBE2D3 UGT8 USP1 USP9X VAMP1 VASP VCAN VRK1 VSNL1 WDR1 YBX1 ZDHHC20 ZFTRAF1 ZWILCH

Set: PMC4860404-Table2.XLSX-MR specific-Table S2-9 DEG Specific For Mouse Rat SCI At 3 Dpi NR3C2
Study: PMC4860404
